Organism: Mus musculus
Source: MSigDB 2026.2.Mm, Mammalian Phenotype Ontology

Members (6):
Cdk6, Dnajc11, Fas, Gnas, Hr, Socs1

Set: MP_THYMUS_CORTEX_ATROPHY
acquired diminution of the outer part of a thymus lobule that surrounds the medulla and is composed of closely packed lymphocytes, associated with wasting as from death and reabsorption of cells, diminished cellular proliferation, decreased cellular volume, pressure, ischemia, malnutrition, reduced function or malfunction, or hormonal changes
Exact source: MP:0013585
